mmu-miR-181b-2-3p
Mus musculus, DIANA-TarBase v9

Targets supported by HITS-CLIP (12):
- Foxp1 (forkhead box P1)
- Ddx3y (DEAD box helicase 3, Y-linked)
- Cnot10 (CCR4-NOT transcription complex, subunit 10)
- Qars1 (glutaminyl-tRNA synthetase 1)
- Ccn1 (cellular communication network factor 1)
- Knstrn (kinetochore-localized astrin/SPAG5 binding)
- Prrc1 (proline-rich coiled-coil 1)
- Stx6 (syntaxin 6)
- Phf2 (PHD finger protein 2)
- C2cd5 (C2 calcium-dependent domain containing 5)
- Gm20716 (predicted gene 20716)
- Adnp (activity-dependent neuroprotective protein)
